# GW833373X

Organism: Homo sapiens
Source: DSigDB
Evidence: kinase inhibitor profiling, GSK panel

Targets (5):
- PRKD2 (protein kinase D2): 13.0% of control activity at 1uM
- YES1 (YES proto-oncogene 1, Src family tyrosine kinase): 7.87% of control activity at 1uM
- ERBB4 (erb-b2 receptor tyrosine kinase 4): 11.29% of control activity at 1uM
- EGFR (epidermal growth factor receptor): 14.17% of control activity at 0.1uM; 12.17% of control activity at 1uM; 2.58% of control activity at 1uM
- MAPK14 (mitogen-activated protein kinase 14): 11.46% of control activity at 1uM
